CBX3 (Homo sapiens): relations recorded in MSigDB transcription factor motif sets

CBX3 has its expression controlled by ATF2; ATF4; CREB1; CUX1; E2F1; E2F4; E4F1; HSF1; IRF1; LEF1; MAZ; ONECUT1; PAX4; STAT1; TFDP1; TFDP2.